Gene list: abnormal tongue morphology
Species: Mus musculus (genes given as human orthologs)
Database: Harmonizome dataset MPO Gene-Phenotype Associations
Description: any structural anomaly of the mobile mass of muscular tissue and surrounding epithelial tissue occupying the cavity of the mouth and forming part of the floor (Mammalian Phenotype Ontology, MP_0000762)
Link: http://www.informatics.jax.org/searches/Phat.cgi?id=MP:0000762
Set type: phenotype
Association: gene-phenotype associations from phenotyping studies of knockout mice
Measurement: association by various assays depending on phenotype

Genes (71):
ACAN, BDNF, BNC2, CACNA1S, CAPN6, COL11A1, COL7A1, CREB3L2, CTNNB1, CYP51A1, DLX5, DST, ECE1, EDAR, EDN1, EDNRA, EGFR, FGF10, FGFR1, FGFR2, FOXF2, FUZ, GAB1, GALNT3, GSC,
HAND2, HHAT, HOXA2, HOXA3, HOXC13, IFT27, IRF6, ITGB4, KDF1, KLF4, KRT16, KRT4, KRT5, KRT6B, LAMB3, LARGE1, LGR5, LMNA, LRP6, MET, NGFR, OTX2, PAX3, PITX1, POMGNT1,
PRDM16, PTH1R, PTHLH, RSPO2, RYK, SALL3, SATB2, SFN, SHARPIN, SIM2, SIX1, SLC27A4, SLC35D1, SOX2, SOX9, SPTBN1, ST14, TBX22, TP53, TP63, WNT5A
